HOP-62 cell
Homo sapiens, Enrichr library Tissue Protein Expression from ProteomicsDB

Set type: proteins with high abundance in a cell line or tissue by mass spectrometry
Resource: https://www.proteomicsdb.org/

Genes (301):
SPAG1, CHST12, CLGN, RHBDD1, F3, BEST1, FER1L6-AS1, MEST, MED8, WDR87, TRIM26, FBXO17, SPATA6, RUFY2, PUM2, OR56B2, CCNC, PPIL2, RAP1B, AMIGO2, TIE1, ARMC7, DNAJC16, CDK5RAP1, USP16,
GRB10, NECTIN3, GRPEL2, ANTXR2, KRT82, IVL, PKD1L2, TPRG1L, JAM3, SLC30A9, TAP2, ITPRID2, SNX14, UBE2J2, ZBTB7A, TTC41P, TBC1D24, PLCB4, CDCA3, DOT1L, NHEJ1, KCNIP4, NEK8, CHAF1B, TMEM98,
ZNF222, KCTD2, KIFAP3, ZNF26, CYP2S1, UBAP1, PNPLA4, SLC35B3, ZNF658, NME2P1, COIL, CSGALNACT2, TNIK, COL9A2, ELOVL2, SLC25A44, KIF18A, PACC1, GAL3ST3, CLEC2B, RNF222, UGT3A2, MALSU1, COL24A1, SLC23A2,
VCAM1, ZPBP, INTS12, SPSB4, ADAMTS10, DDX60, ARHGAP21, TGFB2, DNM3, ABCA6, BRPF3, YIPF2, GFPT2, SYT17, SLC2A6, NLK, MRS2, PDYN, COQ10B, CSAG2, PRP4K, KIF20B, RASA3, CLK1, TCTN3,
NR2F2, XDH, TRAPPC2L, CD72, HLA-C, SELENON, OXNAD1, HSP90AA4P, ATP6V0A2, RAB3B, SPA17, ETV6, HIF1AN, MITD1, THPO, CPA4, TRIM4, ATAD2, DESI2, FUNDC1, UTP15, GLDN, CCDC126, MND1, SINHCAF,
SCAP, PWP2, PIK3C2A, ASF1A, TIMM17A, LTV1, ZFYVE21, HAS2, TTC12, NGLY1, TSLIG2, PHLDA1, RAB28, NTAQ1, RNF5, USP22, TRMT1L, ZNF878, ABCD4, ANAPC15, DNAAF1, SPIRE1, ITPKB, FMNL3, CUTC,
TPD52L3, HECTD2, NMT2, SLFN11, HLA-G, NDFIP1, MB21D2, EYA3, HMMR, APBB2, KLK3, RAB43, PCSK4, FANCM, PIEZO2, BCL2, RBM5, TMEM161B, AFG2B, IQUB, RIPK4, AFG1L, USP33, MSANTD2, ANXA2P2,
UNC5CL, SEMA3G, ZFYVE27, BCL11B, MARF1, MCRS1, BCAT1, NEK2, PIGL, MED21, POLG2, CHEK1, TMEM229B, MPV17L2, ZNF595, PLAUR, ATE1, PLXNB3, C1orf162, PAPOLG, TRPV3, ZFTRAF1, FAM218A, TNFRSF10B, LRRC36,
TPST1, SIRT1, ADTRP, UBE2D1, LINC00479, MGA, ETV4, NCOR1, EVC, NEK5, ORC6, HLA-DQB2, XIRP2, CCDC88C, TMUB2, FBXW9, BICD1, MACF1, CCNL2, LRRC28, PLB1, ANTXR1, SLC25A29, IMPG1, SEPTIN1,
SAXO2, MICAL2, TMEM50A, WDR20, PSMC3IP, PHF3, PI4K2B, PARD3, CYP2B6, DTX3, GLIPR1, INS, ANO2, RFX1, UBE2E3, RPS6KA5, WDR75, CLCA1, PDSS1, NOVA1, SEC22A, SFT2D1, PTPN2, TMEM50B, CD274,
SLC2A10, HES4, NSMCE1, GAS2L1, PLEKHA2, LRCH1, ATG4C, GPRASP1, TSPAN8, BMPR1A, YBEY, LRRC10B, CFAP119, MLLT11, WFIKKN2, STK25, FGR, CCNA2, SLC39A1, NAF1, HOMER3, GGT5, PPP1R37, DMXL1, ASB6,
GPR137B, EBF2, CEP55, UNC119, ZCCHC3, DHX32, SPRY1, MAP3K8, MOSPD1, SLC41A3, DIPK2A, NANP, RAP2A, IGSF9, SLIT2, KERA, ETFRF1, GDAP2, EVI2B, ZC3H13, PTP4A1, NAV1, FAT1, ARL6, RASAL1,
COL21A1
